Organism: Macaca mulatta
Source: Gene Ontology annotations
Aspect: biological process
Evidence codes: IBA biological aspect of ancestor; IEA electronic annotation

Genes annotated directly (3):
- PRDM1 (PR/SET domain 1): involved in, IEA; IBA
- WNT7A (Wnt family member 7A): involved in, IEA; IBA
- WNT7B (Wnt family member 7B): involved in, IEA; IBA

Genes annotated directly: involved in, IBA; IEA (5):
WNT10A, WNT10B, WNT8A, WNT8B, WNT9A

Genes annotated directly: involved in, IBA (20):
GATA1, GATA2, GATA3, GATA4, GATA5, GATA6, SOX13, SOX6, WNT1, WNT11, WNT16, WNT2, WNT2B, WNT3, WNT3A, WNT4, WNT5A, WNT5B, WNT6, WNT9B

Genes annotated directly: involved in, IEA (4):
- SHH (sonic hedgehog signaling molecule)
- NOTCH3 (notch receptor 3)
- PROX2 (prospero homeobox 2)
- PROX1 (prospero homeobox 1)

Further genes annotated to more specific terms (73):
SOX9, POU4F1, PPDPF, TBX6, IL6, RTF1, MGA, SLAMF6, TBX21, TBX2, TBXT, MTOR, TBR1, TBX3, TBX22, FOXN4, TBX20, EPAS1, OLIG2, NOTCH2, DHH, CTR9, DOCK7, ASCL1, SIX2,
DLL1, MYL2, TBX10, SMAD4, TOX, TEAD3, POU3F2, NR2F2, ISL2, IHH, HOXA11, TBX19, APC2, APC, JAG2, SPN, PRDM12, TBX1, CDC73, SH3PXD2B, ATOH1, EOMES, PAF1, RHOA, MNX1,
LEO1, RBPJ, CHRD, BATF, ATOH7, DLL4, ISL1, TBX4, ARHGEF2, FOXN1, TCF7L2, RARA, SOX5, TBX5, EDN1, MESP1, EDNRA, IRF4, TBX18, LMO4, ACVR1, SOX17, GSC

GO term: cell fate commitment
The cellular developmental process by which a cell establishes the intrinsic character of a cell or tissue region irreversibly committing it to a particular fate.
Identifier: GO:0045165
Parent terms: is a cellular developmental process; part of cell differentiation
Child terms with annotated genes: cell fate specification (40); cell fate determination (4); osteoblast fate commitment (1); T cell lineage commitment (11); mesenchymal cell fate commitment (1); glial cell fate commitment (1); eosinophil fate commitment (2); muscle cell fate commitment (5); cell-cell signaling involved in cell fate commitment (1); myoblast fate commitment (2); neuron fate commitment (17); stem cell fate commitment (4); asymmetric neuroblast division (4); cell fate commitment involved in pattern specification (3); cell fate commitment involved in formation of primary germ layer (9); cardiac cell fate commitment (7); epithelial cell fate commitment (7)
